# mitochondrial citrate transmembrane transport

Organism: Rattus norvegicus
Source: Gene Ontology annotations
Aspect: biological process
Evidence codes: IBA biological aspect of ancestor; IDA direct assay; ISO sequence orthology; TAS traceable author statement

The directed movement of citrate, 2-hydroxy-1,2,3-propanetricarboxylate, into or out of a mitochondrial matrix.

Genes annotated directly (1):
- Slc25a1 (solute carrier family 25 member 1): involved in, TAS PMID:12488104; IDA PMID:2804096; IBA; ISO

Identifier: GO:0006843
Parent terms: is a citrate transport; is a mitochondrial tricarboxylic acid transmembrane transport
